# MS-1

Organism: Homo sapiens
Source: Harmonizome dataset COSMIC Cell Line Gene CNV Profiles
Set type: cell line
Association: gene-cell line associations by copy number variation of gene across cell lines
Measurement: copy number variation by microarray

High copy number (18):
ABHD13, LIG4, TM9SF2, IRS2, ZFPM2, OXR1, VSTM2A, FAM135B, VOPP1, LANCL2, SEC61G, EGFR-AS1, EGFR, NALF1, MIR1208, MIR1207, MIR1204, PVT1

Low copy number (2):
OR52N5, OR52N1
